Organism: Homo sapiens
Source: miEAA, NPInter mature

microRNAs (73):
- hsa-miR-103a-2-5p
- hsa-miR-7-2-3p
- hsa-miR-423-3p
- hsa-miR-4310
- hsa-miR-1273c
- hsa-miR-6835-3p
- hsa-miR-429
- hsa-miR-489-3p
- hsa-miR-15a-3p
- hsa-miR-545-3p
- hsa-miR-363-5p
- hsa-miR-424-3p
- hsa-miR-29b-2-5p
- hsa-miR-140-3p
- hsa-miR-1321
- hsa-miR-503-3p
- hsa-miR-512-3p
- hsa-miR-92b-3p
- hsa-miR-497-3p
- hsa-miR-452-3p
- hsa-miR-185-3p
- hsa-miR-25-3p
- hsa-miR-16-1-3p
- hsa-miR-219a-5p
- hsa-miR-425-5p
- hsa-miR-30e-3p
- hsa-miR-3184-3p
- hsa-miR-381-3p
- hsa-miR-6838-5p
- hsa-miR-302b-3p
- hsa-miR-493-5p
- hsa-miR-195-3p
- hsa-miR-200b-5p
- hsa-miR-15b-5p
- hsa-miR-208a-3p
- hsa-miR-188-3p
- hsa-miR-299-3p
- hsa-miR-192-3p
- hsa-miR-181b-3p
- hsa-miR-181c-3p
- hsa-miR-15b-3p
- hsa-miR-181b-5p
- hsa-miR-544b
- hsa-miR-1245a
- hsa-miR-3133
- hsa-miR-29a-3p
- hsa-miR-423-5p
- hsa-miR-520f-3p
- hsa-miR-499a-3p
- hsa-miR-186-3p
- hsa-miR-300
- hsa-miR-4306
- hsa-miR-302d-3p
- hsa-miR-200c-3p
- hsa-miR-520e-3p
- hsa-miR-3167
- hsa-miR-4676-3p
- hsa-miR-107
- hsa-miR-543
- hsa-miR-6866-3p
- hsa-miR-4644
- hsa-miR-892c-3p
- hsa-miR-367-3p
- hsa-miR-424-5p
- hsa-miR-4262
- hsa-miR-181a-3p
- hsa-miR-215-5p
- hsa-miR-302a-3p
- hsa-miR-208b-3p
- hsa-miR-92a-1-5p
- hsa-miR-181d-5p
- hsa-miR-582-3p
- hsa-miR-548m

microRNA set: ARIH1
